# SB 218795

Organism: Homo sapiens
Source: DGIdb

Targets (4):
- CYP1A2 (cytochrome P450 family 1 subfamily A member 2): DTC
- CYP3A4 (cytochrome P450 family 3 subfamily A member 4): DTC
- TACR3 (tachykinin receptor 3): inhibitor; GuideToPharmacology
- TSHR (thyroid stimulating hormone receptor): DTC
